GO term: autophagosome-lysosome fusion
Species: Schizosaccharomyces pombe
Database: Gene Ontology annotations
Description: The process in which autophagosomes, double-membraned vesicles containing cytoplasmic material, fuse with a vacuole (yeast) or lysosome (e.g. mammals and insects). In the case of yeast, inner membrane-bounded structures (autophagic bodies) appear in the vacuole. Fusion provides an acidic environment and digestive function to the interior of the autophagosome.
Identifier: GO:0061909
Synonyms: autophagosome-vacuole fusion
Parent terms: is a vesicle fusion; part of macroautophagy
Aspect: biological process
Evidence codes: IBA biological aspect of ancestor

Genes annotated directly (1):
- ykt6 (SNARE protein Ykt6): involved in, IBA
